# MP:0003659 abnormal lymph circulation

Organism: Mus musculus
Source: Enrichr library MGI Mammalian Phenotype 2017
Set type: genes associated with a phenotype

Genes (10):
- Heg1 (heart development protein with EGF-like domains 1)
- Ppp1r13b (protein phosphatase 1, regulatory subunit 13B)
- Flt4 (FMS-like tyrosine kinase 4)
- Itga9 (integrin alpha 9)
- Tie1 (tyrosine kinase with immunoglobulin-like and EGF-like domains 1)
- Lyve1 (lymphatic vessel endothelial hyaluronan receptor 1)
- Efnb2 (ephrin B2)
- Vegfc (vascular endothelial growth factor C)
- Prox1 (prospero homeobox 1)
- Foxc2 (forkhead box C2)
